Organism: Homo sapiens
Source: Gene Ontology annotations
Aspect: biological process
Evidence codes: IC inferred by curator; IEA electronic annotation; IEP expression pattern; IMP mutant phenotype; ISS sequence or structural similarity; TAS traceable author statement

Genes annotated directly (7):
- ADCY6 (adenylate cyclase 6): involved in, TAS; ISS
- WFS1 (wolframin ER transmembrane glycoprotein): involved in, IMP PMID:9817917
- CYP4A11 (cytochrome P450 family 4 subfamily A member 11): involved in, IEP PMID:10660572
- CYP4F12 (cytochrome P450 family 4 subfamily F member 12): involved in, ISS
- CYP11B2 (cytochrome P450 family 11 subfamily B member 2): involved in, IC PMID:2256920
- CYP4F2 (cytochrome P450 family 4 subfamily F member 2): involved in, IEP PMID:10660572
- AQP2 (aquaporin 2): involved in, IMP PMID:8140421; TAS

Genes annotated directly: involved in, TAS (13):
PRKACB, AQP3, ADCY5, AQP4, ADCY8, PRKACG, ADCY3, ADCY1, ADCY9, AQP1, PRKACA, GNAS, MYO5B

Genes annotated directly: involved in, TAS; IEA (7):
PRKAR2B, ADCY7, ADCY2, PRKAR1A, PRKAR2A, PRKAR1B, ADCY4

Further genes annotated to more specific terms (5):
AQP6, AVP, AVPR2, HAS2, HYAL2

GO term: renal water homeostasis
Renal process involved in the maintenance of an internal steady state of water in the body.
Identifier: GO:0003091
Synonyms: water homeostasis by the renal system
Parent terms: is a renal system process; is a multicellular organismal-level water homeostasis
Child terms with annotated genes: renal water transport (6)
